# in situ carcinoma

Organism: Rattus norvegicus
Source: Alliance of Genome Resources disease annotations
Evidence codes: IDA direct assay; IEA electronic annotation; IEP expression pattern

A carcinoma that is an early development defined by the absence of invasion of surrounding tissues.

Associated genes (27):
- Cdkn2a (cyclin-dependent kinase inhibitor 2A): marker via orthology, IEA based on CDKN2A (Hsa)
- Ctnnb1 (catenin beta 1): marker via orthology, IEA based on CTNNB1 (Hsa)
- Ptges (prostaglandin E synthase): marker via orthology, IEA based on PTGES (Hsa)
- Cdkn2b (cyclin-dependent kinase inhibitor 2B): marker via orthology, IEA based on CDKN2A (Hsa)
- Pdpn (podoplanin): marker via orthology, IEA based on PDPN (Hsa)
- Sfn (stratifin): marker via orthology, IEA based on SFN (Hsa)
- Esr1 (estrogen receptor 1): marker via orthology, IEA based on ESR1 (Hsa)
- Xrcc1 (X-ray repair cross complementing 1): implicated, IDA PMID:21530494
- Runx3 (RUNX family transcription factor 3): implicated via orthology, IEA based on RUNX3 (Hsa)
- Sfrp1 (secreted frizzled-related protein 1): marker via orthology, IEA based on SFRP1 (Hsa)
- Rb1 (RB transcriptional corepressor 1): marker via orthology, IEA based on RB1 (Hsa)
- Akt1 (AKT serine/threonine kinase 1): marker via orthology, IEA based on AKT1 (Hsa)
- Pou5f1 (POU class 5 homeobox 1): marker via orthology, IEA based on POU5F1 (Hsa)
- Mki67 (marker of proliferation Ki-67): marker via orthology, IEA based on MKI67 (Hsa)
- Casp1 (caspase 1): marker via orthology, IEA based on CASP1 (Hsa)
- Sfnl1 (stratifin like 1): marker via orthology, IEA based on SFN (Hsa)
- Ptgs2 (prostaglandin-endoperoxide synthase 2): marker via orthology, IEA based on PTGS2 (Hsa)
- Alpl (alkaline phosphatase, biomineralization associated): marker via orthology, IEA based on ALPL (Hsa)
- Ccnb1 (cyclin B1): marker via orthology, IEA based on CCNB1 (Hsa)
- Esr2 (estrogen receptor 2): marker via orthology, IEA based on ESR2 (Hsa)
- Angpt1 (angiopoietin 1): marker, IEP PMID:15459484
- Zfp354a (zinc finger protein 354A): marker via orthology, IEA based on ZNF354A (Hsa)
- Igf2r (insulin-like growth factor 2 receptor): implicated via orthology, IEA based on IGF2R (Hsa)
- Igfbp6 (insulin-like growth factor binding protein 6): marker via orthology, IEA based on IGFBP6 (Hsa)
- Pten (phosphatase and tensin homolog): marker via orthology, IEA based on PTEN (Hsa)
- Alox5 (arachidonate 5-lipoxygenase): marker via orthology, IEA based on ALOX5 (Hsa)
- Pdgfra (platelet derived growth factor receptor alpha): marker via orthology, IEA based on PDGFRA (Hsa)

Further genes annotated to more specific terms (114):
Ccne1 Cd274 Btg2 Mgp Bcl2 Ccnd2 Hdac1l Cyp19a1 Rxra Lrp1 Notch4 Csf1r Hoxb13 Areg Hdac6 Socs3 Fancf RT1-Db2 Dlg1 Akr1c3l1 Hdac2 Tff1 Akr1c13 Mmp2 Prss8
Anxa1 Tlr9 Cdh1 Pgr Ang2 Carm1 Gstp1 Vegfa Tymp Mmp9 Erbb3 Atm Srsf1 Msh2 Adam9 Igf1 Timp2 Creb3l4 Cdkn1b Thrb Akr1c12l1 Brca2 Fgf8 Klk10 Lef1
Ctnna1 Erbb2 Mir21 Fosl1 Map2k7 Erbb4 Top2a Birc5 Aurkb Akr1c19 Flt1 Cdkn1a Socs2 Timp4 Amacr RT1-Db1 Cd46l1 Map2k4 Tert Src Cadm1 Ang Socs1 Aurka Akr1c14
Akr1c1 Smad4 Prkca Bnip3 Map2k6 Hdac1 Ccng1 Cdk4 St14 Il1b Terc Xiap Ccnd1 Stat3 Hif1a Mlh1 Apex1 Cd46 Brca1 Tp53 Stat5a Slc30a4 Akr1c3 Faslg Pdcd1
Rela Tp73 Nuf2 Pak2 Casp6 Fgf6 Skp2 Ptk2 Phb1l2 Tp63 Ar Fzd4 Phb1 Igfbp3

Identifier: DOID:8719
Synonyms: Intraepithelial Carcinoma; Intraepithelial Neoplasm; Intraepithelial Neoplasms; Preinvasive Carcinoma
Parent terms: is a pre-malignant neoplasm; is a carcinoma
Child terms with annotated genes: oral cavity carcinoma in situ (1); adenocarcinoma in situ (1); prostate carcinoma in situ (38); breast carcinoma in situ (55); uterus carcinoma in situ (52)
